Organism: Homo sapiens
Source: Harmonizome dataset HMDB Metabolites of Enzymes
Set type: metabolite
Association: protein-metabolite associations by manual literature curation
Measurement: association by literature curation

Genes (34):
- APOE (apolipoprotein E)
- CD36 (CD36 molecule (CD36 blood group))
- P4HB (prolyl 4-hydroxylase subunit beta)
- CES1 (carboxylesterase 1)
- MTTP (microsomal triglyceride transfer protein)
- DGAT2 (diacylglycerol O-acyltransferase 2)
- DGAT1 (diacylglycerol O-acyltransferase 1)
- LIPG (lipase G, endothelial type)
- CEL (carboxyl ester lipase)
- APOA4 (apolipoprotein A4)
- LIPC (lipase C, hepatic type)
- LIPE (lipase E, hormone sensitive type)
- LIPA (lipase A, lysosomal acid type)
- APOB (apolipoprotein B)
- APOC3 (apolipoprotein C3)
- LPL (lipoprotein lipase)
- CETP (cholesteryl ester transfer protein)
- APOA1 (apolipoprotein A1)
- APOA5 (apolipoprotein A5)
- SLC27A1 (solute carrier family 27 member 1)
- PNLIPRP2 (pancreatic lipase related protein 2 (gene/pseudogene))
- PNLIPRP1 (pancreatic lipase related protein 1)
- CPT1B (carnitine palmitoyltransferase 1B)
- CPT2 (carnitine palmitoyltransferase 2)
- MOGAT1 (monoacylglycerol O-acyltransferase 1)
- LIPF (lipase F, gastric type)
- PNPLA3 (patatin like domain 3, 1-acylglycerol-3-phosphate O-acyltransferase)
- PLB1 (phospholipase B1)
- MOGAT3 (monoacylglycerol O-acyltransferase 3)
- PNPLA4 (patatin like domain 4, phospholipase and triacylglycerol lipase)
- MOGAT2 (monoacylglycerol O-acyltransferase 2)
- PNLIP (pancreatic lipase)
- CPT1A (carnitine palmitoyltransferase 1A)
- MGLL (monoglyceride lipase)

Gene list: TG(22:0/14:1(9Z)/18:4(6Z,9Z,12Z,15Z))
Link: http://www.hmdb.ca/metabolites/HMDB46450
